Cell type: Microglial cell, Nerve, Autoimmune encephalomyelitis
Species: Mus musculus
Database: CellMarker 2.0
Cell Ontology: CL:0000129
Papers: Microglia Heterogeneity in the Single-Cell Era. Cell reports 2020 (PMID 32023447)
Tissue: Nerve
Condition: Autoimmune encephalomyelitis

Marker genes (3):
- P2ry12 (purinergic receptor P2Y, G-protein coupled 12): experiment (PMID 32023447)
- Selplg (selectin, platelet (p-selectin) ligand): experiment (PMID 32023447)
- Tmem119 (transmembrane protein 119): experiment (PMID 32023447)
